Organism: Drosophila melanogaster
Source: FlyBase phenotype annotations (phenotypic class, or the anatomical structure affected)

Genes whose perturbation gives this phenotype (4):
- Dfd (Deformed): Dfd<hs.PK> (heat sensitive) PMID:8948580
- Dll (Distal-less): Dll<5> PMID:28305467; Dll<15> PMID:28305467
- gt (giant): gt<YA82> PMID:2892760
- Scr (Sex combs reduced): Scr<4> PMID:8948580

Phenotype: larval labial organ
Compound external sense organ of the late embryo or larva that is located in the lower lip of the external opening of the atrium (Campos-Ortega and Hartenstein, 1997; Richter et al., 2024). It consists of 3 sensilla, one with 3 neurons and the others with one each (Campos-Ortega and Hartenstein, 1997). Neurons of the labial organ and ventral pharyngeal sense organ form a large cluster flanking the salivary duct (Campos-Ortega and Hartenstein, 1997).
Identifier: FBbt:00002720
Synonyms: embryonic/larval labial organ; lbo; lower lip sense organ
Parent terms: is a external compound sense organ; is a embryonic/larval head sense organ; part of larval labial sensory complex
